increased follicular lymphoma incidence
Mus musculus, Mouse Genome Informatics, Mammalian Phenotype annotations of single-gene genotypes

higher than normal incidence of malignant lymphoma arising from lymphoid follicular B cells which may be small or large

Identifier: MP:0009317
Parent terms: is a increased B cell derived lymphoma incidence

Genes whose perturbation gives this phenotype (5):
- Mir146 (microRNA 146): Mir146<tm1.1Bal>/Mir146<tm1.1Bal> PMID:21576471; Mir146<tm2.1Bal>/Mir146<tm2.1Bal> PMID:21555486
- Rarres1 (retinoic acid receptor responder (tazarotene induced) 1): Rarres1<tm1.2Mhl>/Rarres1<tm1.2Mhl> PMID:35541897; Rarres1<tm1.2Mhl>/Rarres1<+> PMID:35541897; Rarres1<tm1d(KOMP)Wtsi>/Rarres1<+> PMID:35541897
- Bcl2 (B cell leukemia/lymphoma 2): Bcl2<tm2.1Lbox>/Bcl2<+> PMID:21606958; Bcl2<tm2.1Lbox>/Bcl2<tm2.1Lbox> PMID:21606958
- Trp53 (transformation related protein 53): Trp53<tm1.1Awbr>/Trp53<tm1.1Awbr> PMID:19779492
- Becn1 (beclin 1, autophagy related): Becn1<tm1Blev>/Becn1<+> PMID:14638851
